Organism: Danio rerio
Source: FishEnrichr library GO Biological Process GeneRIF Predicted zscore
Set type: genes predicted for the term from their co-expression with genes already linked to it

Genes (66):
- aspm (assembly factor for spindle microtubules)
- buc (bucky ball)
- ctsba (cathepsin Ba)
- tnpo2a (transportin 2a)
- piwil2 (piwi-like RNA-mediated gene silencing 2)
- sass6 (SAS-6 centriolar assembly protein)
- micall2b (mical-like 2b)
- nphs1 (NPHS1 adhesion molecule, nephrin)
- cse1l (chromosome segregation 1 like)
- cpap (centrosome assembly and centriole elongation protein)
- jmjd6 (jumonji domain containing 6, arginine demethylase and lysine hydroxylase)
- asz1 (ankyrin repeat, SAM and basic leucine zipper domain containing 1)
- slc25a25a (solute carrier family 25 member 25a)
- aicda (activation induced cytidine deaminase)
- prok2 (prokineticin 2)
- gsdf (gonadal somatic cell derived factor)
- anln (anillin, actin binding protein)
- pth1a (parathyroid hormone 1a)
- ahctf1 (AT-hook containing transcription factor 1)
- cyp21a2 (cytochrome P450 family 21 subfamily A member 2)
- plk1 (polo-like kinase 1 (Drosophila))
- elavl2 (ELAV like RNA binding protein 2)
- amh (anti-Mullerian hormone)
- pth4 (parathyroid hormone 4)
- cc2d2a (coiled-coil and C2 domain containing 2A)
- pak4 (p21 protein (Cdc42/Rac)-activated kinase 4)
- slc16a3b (solute carrier family 16 member 3b)
- dnaaf11 (dynein axonemal assembly factor 11)
- mespba (mesoderm posterior ba)
- ca15b (carbonic anhydrase 15b)
- dazl (deleted in azoospermia like)
- epcam (epithelial cell adhesion molecule)
- ifng1r (interferon gamma related)
- llgl1 (LLGL scribble cell polarity complex component 1)
- dtl (denticleless E3 ubiquitin protein ligase adapter)
- dnmt1 (DNA methyltransferase 1)
- lmo7b (LIM domain 7b)
- lnx2b (ligand of numb-protein X 2b)
- ccnb2 (cyclin B2)
- aurka (aurora kinase A)
- micall2a (mical-like 2a)
- mboat4 (membrane bound O-acyltransferase domain containing 4)
- cyp19a1a (cytochrome P450 family 19 subfamily A member 1a)
- mid1ip1l (MID1 interacting protein 1, like)
- caprin2 (caprin family member 2)
- dmrt1 (doublesex and mab-3 related transcription factor 1)
- sox19b (SRY-box transcription factor 19b)
- asic1a (acid sensing ion channel subunit 1a)
- bmb (brambleberry)
- ccnb1 (cyclin B1)
- bmp15 (bone morphogenetic protein 15)
- mkks (MKKS centrosomal shuttling protein)
- irag2 (inositol 1,4,5-triphosphate receptor associated 2)
- urb2 (URB2 ribosome biogenesis homolog)
- pgr (progesterone receptor)
- cyp11a1.2 (cytochrome P450 family 11 subfamily A member 1, tandem duplicate 2)
- ncapd2 (non-SMC condensin I complex, subunit D2)
- hmmr (hyaluronan mediated motility receptor)
- top2a (DNA topoisomerase II alpha)
- mylipa (myosin regulatory light chain interacting protein a)
- fgf23 (fibroblast growth factor 23)
- racgap1 (Rac GTPase activating protein 1)
- cnp (2',3'-cyclic nucleotide 3' phosphodiesterase)
- fdx1b (ferredoxin 1b)
- hspa5 (heat shock protein family A (Hsp70) member 5)
- kif11 (kinesin family member 11)

Gene list: adrenal gland development (GO:0030325)
